Kinase: RPS6KA5 (ribosomal protein S6 kinase A5)
Species: Homo sapiens
Database: KEA3, prePPI library
Content: binding partners predicted by PrePPI

Interacting proteins (409):
AAK1, ABL2, ACTG1, ACVR1C, ADAM17, ADRA2A, AFAP1L2, AGT, AKT1, AKT1S1, AKT2, AKT3, ALG8, APP, APPL1, ARAF, AREG, ARID4A, ATF1, ATF2, ATXN7, BAD, BAIAP2, BAZ1B, BCAR1,
BCOR, BMPR1A, BMPR2, BRAF, CAMK1, CAMK1D, CAMK1G, CAMK2A, CAMK2D, CAMK2G, CAMK4, CAMLG, CASK, CBL, CBX1, CBX3, CBX4, CBX6, CBX7, CBX8, CCNA2, CCNB1, CCND2, CCNE1, CCNT1,
CDC42BPG, CDH13, CDK1, CDK13, CDK14, CDK15, CDK17, CDK18, CDKL1, CDKL2, CDKL3, CDYL, CEBPB, CHD6, CHD7, CHD8, CHD9, CHUK, CILK1, CIT, CLK2, CLK3, CLK4, CREB1, CREBBP,
CRMP1, CSNK1A1, CSNK1D, CSNK1G1, CSNK2A1, CSNK2A3, CSNK2B, CTCF, CTR9, DAPK1, DAPK2, DAPK3, DCLK1, DCLK2, DDAH2, DDR2, DGKD, DNAJC11, DYRK1A, DYRK1B, DYRK4, EGF, EGFR, EHMT1, EIF2AK3,
EIF2AK4, EIF4EBP1, EMSY, EP300, EPHA3, EPHA4, EPHA5, EPHA6, EPHB1, EPS15, EPS8, ERBB3, ERBB4, ERBIN, ERH, ERN2, ERRFI1, ETV1, EZH2, FASLG, FGFR1, FGFR2, FGFR3, FGFR4, FN1,
FRK, GAB1, GAK, GPRASP2, GRB2, GRB7, GRK1, GSK3A, GSK3B, H1-1, H1-5, H2AC25, H2AZ2, H2BC1, H2BC10, H2BC11, H2BC12, H2BC13, H2BC14, H2BC15, H2BC17, H2BC18, H2BC21, H2BC26, H2BC3,
H2BC5, H2BC9, H2BW1, H3-3A, H3-4, H3-5, H3C1, H3C13, H4C16, HBEGF, HIPK1, HIPK2, HIPK3, HLCS, HMGN1, HSP90AA1, HSP90AB1, HSPB2, IL17RB, ILK, ING3, ING4, INSR, IRS2, ITSN1,
JAK1, JAK2, KALRN, KAT6A, KDM3A, KDM4B, KDM4C, KIT, KMT2A, KMT2E, KMT5B, LATS1, LCP2, LIMK2, LRRK1, MADD, MAK, MAP2K1, MAP2K5, MAP3K1, MAP3K11, MAP3K12, MAP3K2, MAP3K20, MAP3K21,
MAP3K3, MAP3K4, MAP3K5, MAP3K7, MAP3K8, MAP4K3, MAP4K4, MAP4K5, MAPK1, MAPK11, MAPK12, MAPK13, MAPK14, MAPK15, MAPK3, MAPK8, MAPK9, MAPKAPK2, MAPKAPK3, MAPKAPK5, MAPT, MARK1, MARK2, MARK3, MARK4,
MAST1, MAST2, MAST3, MASTL, MATK, MBP, MDFIC, MEAF6, MELK, MPHOSPH8, MSL1, MYO3B, NCK1, NCK2, NEK1, NEK11, NEK3, NEK4, NEK5, NEK6, NEK7, NEK8, NFKB1, NIM1K, NIPBL,
NLK, NR3C1, NR4A1, NRBP1, NSD1, NSD3, NTRK1, NTRK2, NUAK1, NUAK2, NUP62, OBSCN, OXSR1, PAK1, PAK2, PAK3, PDE6G, PDE6H, PDLIM1, PDPK1, PDPK2P, PHF21A, PHIP, PIK3R3, PKM,
PKN1, PKN2, PKN3, PLA2G4A, PLCE1, PLK2, PLK3, POMK, PPARGC1A, PRKAA1, PRKAA2, PRKAB1, PRKACA, PRKACB, PRKACG, PRKAR1B, PRKAR2A, PRKAR2B, PRKCA, PRKCB, PRKCD, PRKCE, PRKCH, PRKCI, PRKCQ,
PRKCZ, PRKD1, PRKD3, PRKG1, PRKG2, PRKX, PRP4K, PSEN1, PSKH1, PTK2B, PTPRF, RAF1, RAI1, RARA, RCOR1, RELA, REPS2, RET, RIPK1, RIPK2, RNF168, RNF19A, ROBO2, ROCK1, ROR1,
ROR2, ROS1, RPA1, RPS6KA1, RPS6KA2, RPS6KA3, RPS6KA6, RPS6KB1, RPS6KB2, RPS6KC1, RSF1, SBK1, SCYL3, SETD2, SGK2, SGK3, SHC1, SHC3, SIK1, SIK2, SIK3, SLK, SMAD6, SMARCA2, SMARCA4,
SMARCB1, SNRK, SNX6, SOCS5, SRC, SRPK2, STAT1, STAT3, STK11, STK17B, STK24, STK25, STK3, STK32A, STK32B, STK32C, STK33, STK35, STK38, STK38L, STK4, SUZ12, TAF5, TAF5L, TAOK3,
TBCK, TBL1XR1, TEC, TESK2, TGFA, TGFBR1, TH, TLK1, TLK2, TNIK, TNNI3K, TRIB1, TRIB2, TSSK6, TTBK1, TTBK2, TTK, TXNDC11, UBE2B, UBR2, ULK1, ULK2, ULK3, UNC119, WDR20,
WNK2, WNK3, YWHAB, YWHAE, YWHAQ, YWHAZ, ZFYVE28, ZFYVE9, ZNF775
